# BIOCARTA_EPHA4_PATHWAY

Organism: Homo sapiens
Source: MSigDB 2026.2.Hs, BioCarta pathways

Eph Kinases and ephrins support platelet aggregation. Eph kinases are a family of receptor tyrosine kinases with an extracellular domain that binds their ligand, the ephrins, and an intracellular kinase domain. The ephrins are also expressed on the cell surface, so that interaction between Eph kinases and ephrins occurs at the interface between neighboring cells. Binding of ephrins to Eph kinases stimulates signaling in both directions across the interface between cells, in both the receptor expressing and the ligand expressing cells. Eph kinases and ephrins are involved in several biological processes, and their role in neuronal development has been extensively examined. Both Eph kinases (EphA4 and EphB1) and ephrins (ephrinB1) are expressed on platelets, suggesting activation of eph kinases by ephrins may play a role in clotting when platelets are brought into close proximity in the developing clot. Platelet activation progresses in stages with an early stage that is stimulated by soluble factors like ADP acting through GPCRs and is reversible and later stages with stronger interaction between platelets that may require interact between Eph kinases and ephrins. One of the molecular targets of signaling by Eph kinases and ephrins is the actin cytoskeleton, which also plays a role in platelet activation. Clustering Eph kinases or ephrins in platelets stimulated cytoskeletal changes as well as other markers of platelet activation during clotting such as secretion of alpha-granules to release clotting factors. Clustering ephrins together activated Rap1b, a ras gene family member that may regulate integrins. Platelet activation caused Eph kinases to bind to src family members Fyn and Lyn and also with the cell adhesion molecule L1. Failure of the ephrins/Eph kinase pathway to function normally in platelets may result in loosely associated platelets and improper clot formation. Eph kinases and ephrins are also expressed on the vascular wall by endothelial cells, suggesting that signaling by these proteins may also play a role in the interaction of platelets with the vascular wall and clot formation in the vasculature.

Members (8):
ACTA1 SELP ITGB1 RAP1B EPHB1 EPHA4 FYN LYN
